GO term: porphyrin-containing compound metabolic process
Species: Bos taurus
Database: Gene Ontology annotations
Description: The chemical reactions and pathways involving any member of a large group of derivatives or analogs of porphyrin. Porphyrins consists of a ring of four pyrrole nuclei linked each to the next at their alpha positions through a methine group.
Identifier: GO:0006778
Parent terms: is a tetrapyrrole metabolic process
Child terms with annotated genes: porphyrin-containing compound biosynthetic process (17); porphyrin-containing compound catabolic process (6); heme metabolic process (23); uroporphyrinogen III metabolic process (1)
Aspect: biological process
Evidence codes: IEA electronic annotation

Genes annotated directly (3):
- ALAS1 (5'-aminolevulinate synthase 1): involved in, IEA
- ALAS2 (5'-aminolevulinate synthase 2): involved in, IEA
- UROD (uroporphyrinogen decarboxylase): involved in, IEA

Further genes annotated to more specific terms (21):
PGRMC1, CPOX, HMBS, TMEM14C, ATP5IF1, COX15, COX10, BLVRB, ABCB10, ABCC2, HMOX2, FECH, RSAD1, PPOX, HPX, FLVCR1, ALAD, BDH2, HMOX1, BLVRA, UROS
